# protein-multimerization

Organism: Homo sapiens
Source: Harmonizome dataset Phosphosite Textmining Biological Term Annotations
Set type: biological term
Association: protein-biological term associations by occurrence of biological term in abstracts of publications describing phosphosite on protein
Measurement: association by text-mining

Genes (68):
- DYNLL1 (dynein light chain LC8-type 1)
- EGFR (epidermal growth factor receptor)
- MAP2K1 (mitogen-activated protein kinase kinase 1)
- KCNQ4 (potassium voltage-gated channel subfamily Q member 4)
- HSPB1 (heat shock protein family B (small) member 1)
- ANXA2 (annexin A2)
- MDC1 (mediator of DNA damage checkpoint 1)
- JAK2 (Janus kinase 2)
- CTTN (cortactin)
- RPS6KB1 (ribosomal protein S6 kinase B1)
- CDK5 (cyclin dependent kinase 5)
- WRN (WRN RecQ like helicase)
- VASP (vasodilator stimulated phosphoprotein)
- KCNJ3 (potassium inwardly rectifying channel subfamily J member 3)
- CHEK2 (checkpoint kinase 2)
- MAFA (MAF bZIP transcription factor A)
- JUN (Jun proto-oncogene, AP-1 transcription factor subunit)
- CDK11B (cyclin dependent kinase 11B)
- ADORA2A (adenosine A2a receptor)
- RAF1 (Raf-1 proto-oncogene, serine/threonine kinase)
- SOX9 (SRY-box transcription factor 9)
- BRAF (B-Raf proto-oncogene, serine/threonine kinase)
- SLBP (stem-loop histone mRNA binding protein)
- PIN1 (peptidylprolyl cis/trans isomerase, NIMA-interacting 1)
- HSPB6 (heat shock protein family B (small) member 6)
- DYNLL2 (dynein light chain LC8-type 2)
- PIK3R1 (phosphoinositide-3-kinase regulatory subunit 1)
- ESR1 (estrogen receptor 1)
- CLEC1B (C-type lectin domain family 1 member B)
- JUND (JunD proto-oncogene, AP-1 transcription factor subunit)
- ETS2 (ETS proto-oncogene 2, transcription factor)
- KCNJ5 (potassium inwardly rectifying channel subfamily J member 5)
- AKT1 (AKT serine/threonine kinase 1)
- SDCBP (syndecan binding protein)
- PRKCI (protein kinase C iota)
- WASL (WASP like actin nucleation promoting factor)
- CDK9 (cyclin dependent kinase 9)
- CEBPB (CCAAT enhancer binding protein beta)
- MDM4 (MDM4 regulator of p53)
- PDPK1 (3-phosphoinositide dependent protein kinase 1)
- RPTOR (regulatory associated protein of MTOR complex 1)
- NEDD4L (NEDD4 like E3 ubiquitin protein ligase)
- EEF1A1 (eukaryotic translation elongation factor 1 alpha 1)
- FBXO4 (F-box protein 4)
- LRRK2 (leucine rich repeat kinase 2)
- IRF3 (interferon regulatory factor 3)
- MAPT (microtubule associated protein tau)
- TP53BP1 (tumor protein p53 binding protein 1)
- PAH (phenylalanine hydroxylase)
- SMAD4 (SMAD family member 4)
- CDH1 (cadherin 1)
- MYD88 (MYD88 innate immune signal transduction adaptor)
- SYN1 (synapsin I)
- MAP2K4 (mitogen-activated protein kinase kinase 4)
- NABP2 (nucleic acid binding protein 2)
- BAK1 (BCL2 antagonist/killer 1)
- TTK (TTK protein kinase)
- HSF1 (heat shock transcription factor 1)
- BAD (BCL2 associated agonist of cell death)
- STK24 (serine/threonine kinase 24)
- NR3C1 (nuclear receptor subfamily 3 group C member 1)
- ANXA1 (annexin A1)
- STAT3 (signal transducer and activator of transcription 3)
- SLK (STE20 like kinase)
- CDK2AP1 (cyclin dependent kinase 2 associated protein 1)
- MAPK1 (mitogen-activated protein kinase 1)
- DOK1 (docking protein 1)
- FXYD1 (FXYD domain containing ion transport regulator 1)
